Set: PMC11801220-NIHMS2038999-supplement-16.xlsx-Exc-BNC2-gene_BNC2
Species: Homo sapiens
Database: Harmonizome dataset Rummagene Transcription Factor Associations 2026
Study: PMC11801220
Set type: transcription factor
Association: gene-transcription factor associations from automated text-mining of biomedical literature
Measurement: association by text-mining

Genes (335):
CNTLN PITPNC1 ADAM23 NEGR1 ERICH3 GNG12 TRPC3 AMPH PREX2 KCND2 ABCD4 MTUS2 CACNA1I CRHR2 PRICKLE2 HS3ST4 DLG2 NHS JARID2 FUT9 PLS3 CDH18 LRFN5 WSCD2 DOCK10
SMARCA2 GRID1 GRM7 RCAN2 RYR2 SNTG1 RERE FGFR1 KHDRBS3 EPHB6 LAMP5 ADARB2 ARHGEF3 SLIT3 SMIM12 TACR3 LRRC7 TNRC18 GABRG3 LAMC1 PKP4 PHLPP1 FAM13C CHST9 ARHGAP20
RELN NBEA SLC16A2 KCTD16 CELF2 PPARD DAB1 BCL11A PIP5K1B CNTNAP2 CHCHD10 TAPBP HS6ST3 KSR2 HIP1 NR3C1 SLC35F4 PPP3CA ATP2B1 PDE10A SYT4 TMEM163 CLVS1 VWC2L SGCZ
RIMBP2 TRPC4 SGSM1 BRINP3 ARRDC3 PALLD ANKRD44 DSCAML1 HECW1 PSD3 PLXNA4 MAML2 ADCYAP1R1 KIF13A LRRC4C DLGAP2 RBM48 ADAMTS16 SEZ6L SETBP1 PBX1 ATP2B2 WWC1 GAS7 SHISA9
STIM2 S100A10 SNTB1 RALYL GAB1 PDZRN4 UNC13C KCTD1 ENTPD3 DPYD PCDH15 GRK5 PCDH9 VAT1L GRIA1 THSD7B GABRB3 CACNA2D3 PCDH7 EBF1 TENM2 PTPRN2 RPH3A TACR1 SORCS1
SPOCK1 DPYSL3 EPHB1 C2CD4C SOX5 NEBL SEMA3D C8orf34 SESTD1 CHL1 CDH13 SYN3 AMOTL1 AJAP1 CAMK2A NRXN3 SLC6A1 SPIDR DBNDD1 COL11A1 DMD ADAM12 ZRANB2 DLGAP1 ADAM28
ERC2 GSTCD GPR158 NCAM2 NECAB1 ABLIM2 FBN2 RBFOX1 EBF3 ZC3H8 DGKB LRRC55 TRPC5 FRMPD1 VOPP1 TRHDE TSHZ1 NRCAM GABRB1 DSCAM LUZP2 SLC1A2 B3GALT1 CDH11 SPAG16
GRIK1 THSD7A SCAPER ARIH1 ADCY8 VPS13B CRTAC1 CLSTN2 LHFPL4 MTSS1 GALNT7 CHRM2 TENM3 RAB3C ADGRB3 ARL15 NTRK2 KCNH5 GLIS1 ST6GALNAC5 CALN1 TSPAN18 CDK14 MAN1A2 GRIK4
EPHA10 GRM1 BNC2 RGS7BP POU2F2 CPNE5 RYR3 EEPD1 GLRA2 SMYD3 CELF4 FRMD4B STAT4 CFAP44 DENND2A NDRG2 TRPC7 RASGRF2 KCNJ3 DCC FREM1 ATRNL1 ALMS1 LRRN3 CLSTN3
HCN1 CSMD1 CADPS2 RNF112 TRHR TIAM1 TSHZ3 MEIS1 TAC1 ARHGEF40 GPC5 KLHL29 RGS7 NAV3 GRIN2B IQGAP2 LRRTM4 PLCB1 ANK2 CHRM3 ZBTB20 FAM124A DLGAP3 SLC9A9 FBRSL1
IMMP2L XYLT1 FMN1 AFF3 MAPK4 OPRM1 GRIN2A EPHA3 PTCHD1 NETO2 LCORL OLFM3 OPCML TEX2 FSTL5 PCBP3 PLPPR1 DNAH9 MAD1L1 TIAM2 CSMD2 ADAMTS3 GRM5 GFOD1 PAMR1
ABR IL1RAP IL1RAPL1 EBF2 EGF ACYP2 VSNL1 SV2B TENM4 GRIA3 PHACTR2 PRKD1 APP LDLRAD4 NXPH1 SSBP2 PDZD2 GULP1 FAT3 ZNF385B CFAP54 GALNT18 KIAA1217 ASIC2 SUSD4
SHISA6 MYO16 DGKI ZNF804A CACNG4 BMPER SLC24A3 MAGI1 CPNE8 ZNF804B PLPP4 LRP1B FAM135B SUPT3H ZMAT4 COL25A1 SERPINI1 SPOCK2 ROBO1 FAT4 PTPRK PDE11A CCDC171 GRIN3A HDAC9
TRIM24 WDFY3 RUFY1 KCNQ3 SYT16 HMGA2 KCNMA1 RGS6 RBMS1 TMTC1
